microRNA set: Megakaryocytes
Species: Homo sapiens
Database: miEAA, miRWalk Organs mature

microRNAs (12):
hsa-let-7a-5p hsa-let-7c-5p hsa-let-7d-5p hsa-let-7e-5p hsa-let-7f-5p hsa-miR-10a-5p hsa-miR-130a-3p hsa-miR-150-5p hsa-miR-151a-5p hsa-miR-28-5p hsa-miR-708-3p hsa-miR-98-5p
